Organism: Homo sapiens
Source: Enrichr library Rummagene signatures
Set type: gene sets mined from supplementary tables of open-access papers
Resource: https://rummagene.com/

Labelled down (19):
- SP8 (Sp8 transcription factor)
- POU5F1B (POU class 5 homeobox 1B)
- KLF14 (KLF transcription factor 14)
- HOXA10 (homeobox A10)
- HOXB13 (homeobox B13)
- KLF5 (KLF transcription factor 5)
- SP3 (Sp3 transcription factor)
- KLF16 (KLF transcription factor 16)
- HOXD13 (homeobox D13)
- POU5F1 (POU class 5 homeobox 1)
- CDX1 (caudal type homeobox 1)
- SP4 (Sp4 transcription factor)
- MEF2A (myocyte enhancer factor 2A)
- TBP (TATA-box binding protein)
- SP2 (Sp2 transcription factor)
- TFDP1 (transcription factor Dp-1)
- TFDP3 (transcription factor Dp family member 3)
- HOXA13 (homeobox A13)
- SP1 (Sp1 transcription factor)

Gene set: PMC7106652-12864 2020 6684 MOESM2 ESM.xlsx-15 Centrimo Down Hepg2V5-Motif Alt Id
Study: PMC7106652
